Organism: Homo sapiens
Source: miEAA, NPInter precursor

microRNAs (8):
hsa-mir-107, hsa-mir-148a, hsa-mir-148b, hsa-mir-150, hsa-mir-210, hsa-mir-24-1, hsa-mir-320a, hsa-mir-6838

microRNA set: CTD-2228K2.7
